Organism: Homo sapiens
Source: ChEA3 tissue library, all tissues
Content: genes co-expressed with the factor in samples of this tissue

Co-expressed genes (300):
ANP32D, EEF2KMT, FAHD1, FAM86GP, SNRPGP15, RPS6KB2, SNRPGP10, RP4-583P15.14, AC091304.1, CTD-2031P19.4, RPL41P5, NCK2, RP11-713H12.1, ANP32A, RP11-331N16.1, AC007618.3, EIF1AXP1, ASH1L, TSC22D4, RAC1P5, RP11-212P7.1, LASP1NB, EEF1A1P26, NDUFB9P2, RPS6P16,
RP11-151H2.3, AC005262.4, OR8S1, RP11-247I13.3, RIPK1, RP3-399J4.2, SUMO2P1, RPSAP21, RPL23AP38, RPL4P1, MPHOSPH6, RPL30P4, AC002310.17, FKBP2, AC005480.1, PRR14, ARRDC5, TLNRD1, PARVG, RPUSD4, APMAP, RPL27AP5, RMDN1, CTD-2192J16.17, GRAMD2A,
RPL7P41, RP11-348H3.2, NPAP1P2, GOLGA6L1, AC090498.1, RPL23AP77, RP3-476K8.4, RPL23AP17, ZNF430, RP11-864G5.1, RPL4P3, RPL13A, LIME1, KIR2DL3, EIF2B3, SIGIRR, TMBIM4, CAPN15, STAU2, ATG13, RP11-380G5.3, G6PD, IZUMO1, ALOX5AP, AC009474.2,
KIRREL3, CA11, PARP12, RP11-74C1.2, RP11-392P7.1, FAM86C2P, SYK, C1orf159, RNF167, AP2A2, YPEL3, TMEM38B, RPL35P5, FOXD2, ALOX12P2, TNRC18, HLA-DPB2, IKZF3, FGR, SIRPA, KCTD19, OSCAR, CXCR2, SLC15A3, MAP3K8,
SPI1, GRN, CD68, MAN2B1, PILRA, CD14, PLEKHO2, SKAP1, TYMP, MYO1G, CLIP4, SIDT2, THEMIS2, ARRB2, CTSZ, EMILIN2, C5AR1, PECR, HEBP2, NCR3, MOCS3, OTUD5, PLEKHM2, ELMOD3, CD4,
RPL12P16, LILRB2, C2CD2L, WBP1, SLC2A6, AC005251.3, UNC93B1, TNFRSF1B, IFI30, LA16C-431H6.6, PSAP, TYROBP, LAPTM5, CMKLR2, CCR1, KCNAB2, TLE5, HCK, CSF1R, GAA, SIGLEC9, FCGRT, SMYD4, TCEANC, NDUFA13,
ZFTRAF1, MPEG1, GRINA, UQCC1, ADGRE5, CXCL16, MIER2, MGAT1, IL10RA, HK3, LILRB4, INKA2, FAM43A, ADA2, NINJ1, TCIRG1, LRRC25, HCST, SIGLEC1, DGKB, DOT1L, CTSD, EVL, KIAA0930, LILRB3,
NPL, FCHO1, ARAP1, COQ7, EFHD2, LGALS9, PIK3R5, SLC43A2, FCER1G, APOBR, CD300LB, SPIDR, RAB5C, TGFB1, CCDC149, SNX17, CTSS, PRKCD, STXBP2, ATP6V0C, ITGAX, USF2, PIWIL1, SLC27A4, NFYC,
COX18, AOAH, CD163, ARL8A, GNAI2, TOM1, PLCB2, ITGAM, SH3BP1, SLC49A3, C1QC, TICAM1, CARD11, SLC11A1, ACP5, MYO9B, SMG6, PLEKHM1P1, CEBPB, SLC25A42, LILRA6, STAB1, SLC46A2, TMUB1, RXRA,
AP5B1, NCF2, ELOCP33, TNFSF13, PDE11A, CCR5, KLHL27, CTSB, MMP9, CREG1, CFP, NADK, METRNL, CYTH4, WAS, SPOPL, RAB7B, NOD2, RASL10B, CMKLR1, OGFR, GM2A, STX11, NFAM1, BCL3,
C1QA, ATP1A4, ITPK1, TMEM127, PPM1M, EMC8, C2orf92, PLBD1, TLR2, RIN3, C3AR1, FCN1, PROSER3, WBP2, GAB3, CLCN7, CAPG, ADAP2, FMNL1, ELF4, SLAMF8, CYBB, VSIR, RHOG, RNASE1,
PTAFR, MAFB, EIF3H, GAS7, RILPL1, PPP1R9B, TNIP1, RASSF4, PKD2L1, TBXAS1, NT5C, CYBA, CD300E, CD86, SECTM1, IRF5, EHBP1L1, TPP1, GMIP, PPDPF, ZBTB4, PLD3, STK40, SBNO2, DGKZ

Transcription factor: ZNF385A (zinc finger protein 385A)
